# N-acetyl-L-aspartate-L-glutamate ligase activity (GO:0072590)

Organism: Homo sapiens
Source: miEAA, GO Annotations indirect mature

microRNAs (35):
hsa-miR-1306-5p, hsa-miR-181b-2-3p, hsa-miR-181b-3p, hsa-miR-192-5p, hsa-miR-215-5p, hsa-miR-218-5p, hsa-miR-221-5p, hsa-miR-3184-3p, hsa-miR-3691-3p, hsa-miR-3973, hsa-miR-4292, hsa-miR-4308, hsa-miR-4323, hsa-miR-4420, hsa-miR-4450, hsa-miR-4480, hsa-miR-4667-5p, hsa-miR-4700-5p, hsa-miR-4758-3p, hsa-miR-513b-5p, hsa-miR-520f-5p, hsa-miR-520g-3p, hsa-miR-520h, hsa-miR-5699-5p, hsa-miR-593-3p,
hsa-miR-593-5p, hsa-miR-636, hsa-miR-653-3p, hsa-miR-6791-5p, hsa-miR-6818-3p, hsa-miR-6857-5p, hsa-miR-6895-3p, hsa-miR-8066, hsa-miR-8073, hsa-miR-8089
